Disease: cataract 21 multiple types
Species: Danio rerio
Database: Alliance of Genome Resources disease annotations
Description: A cataract that has material basis in heterozygous mutation in the MAF gene on chromosome 16q23.
Identifier: DOID:0110256
Synonyms: cataract 21 multiple types, with or without microcornea; CCA4; congenital cataract, cerulean type, 4; CTRCT21; pulverulent cataract, juvenile-onset
Parent terms: is a autosomal dominant disease; is a cataract
Evidence codes: IEA electronic annotation

Associated genes (2):
- mafa (MAF bZIP transcription factor a): implicated via orthology, IEA based on MAF (Hsa), Maf (Mmu)
- mafb (MAF bZIP transcription factor b): implicated via orthology, IEA based on MAF (Hsa), Maf (Mmu)
